nefopam
Homo sapiens, DrugCentral

Targets (7):
- SLC6A4 (solute carrier family 6 member 4): pKi 7.538; transporter
- HTR2B (5-hydroxytryptamine receptor 2B): pKi 6.481; gpcr
- SLC6A3 (solute carrier family 6 member 3): pKi 6.275; transporter
- HTR2A (5-hydroxytryptamine receptor 2A): pKi 5.773; gpcr
- SLC6A2 (solute carrier family 6 member 2): pKi 7.481; transporter
- HTR2C (5-hydroxytryptamine receptor 2C): pKi 7.252; gpcr
- SCN5A (sodium voltage-gated channel alpha subunit 5): ion channel
